Phenotype: Cholesteatoma
Species: Homo sapiens
Database: Human Phenotype Ontology gene annotations
Description: Cholesteatoma is a benign but potentially destructive growth consisting of keratinizing epithelium located in the middle ear and/or mastoid process. In cholesteatoma, a skin cyst grows into the middle ear and mastoid. The cyst is not cancerous but can erode tissue and cause destruction of the ear.
Identifier: HP:0009797
Parent terms: is a Abnormal middle ear morphology; is a Neoplasm of the middle ear

Genes with this phenotype in their diseases (13):
- APC2 (APC regulator of Wnt signaling pathway 2): Sotos syndrome (ORPHA:821, very rare)
- COG1 (component of oligomeric golgi complex 1): COG1-congenital disorder of glycosylation (OMIM:611209, 1/2)
- DDR2 (discoidin domain receptor tyrosine kinase 2): warburg-cinotti syndrome (OMIM:618175, 1/5)
- EYA1 (EYA transcriptional coactivator and phosphatase 1): branchiootorenal syndrome 1 (OMIM:113650)
- FOCAD (focadhesin): liver disease, severe congenital (OMIM:619991, 1/14)
- KDM6A (lysine demethylase 6A): Kabuki syndrome 1 (OMIM:147920, 1/6)
- KMT2D (lysine methyltransferase 2D): Kabuki syndrome 1 (OMIM:147920, 1/6)
- NFIX (nuclear factor I X): Marshall-Smith syndrome (OMIM:602535, 1/2)
- NKX2-1 (NK2 homeobox 1): brain-lung-thyroid syndrome (OMIM:610978, 2/16)
- NSD1 (nuclear receptor binding SET domain protein 1): Sotos syndrome (ORPHA:821, very rare)
- PSMD12 (proteasome 26S subunit, non-ATPase 12): Stankiewicz-Isidor syndrome (OMIM:617516, 1/6)
- SIX1 (SIX homeobox 1): branchiootorenal syndrome 1 (OMIM:113650)
- SYK (spleen associated tyrosine kinase): immunodeficiency 82 with systemic inflammation (OMIM:619381, 1/6)
